Organism: Homo sapiens
Source: Enrichr library Rare Diseases AutoRIF Gene Lists
Set type: genes associated with a disease
Resource: https://amp.pharm.mssm.edu/geneshot/

Genes (64):
SLC17A6, OSCAR, HLA-DQB1, PER2, FOS, HLA-A, CIC, HLA-DRB5, TNF, POMC, KCNK9, MAL, CRH, HCRT, CPTP, PER1, POLI, CHI3L1, KIT, SLC6A5, HLA-DRB4, HP, NMS, RHO, HLA-DQA1,
POLE, MARCO, TRH, CD69, TYR, PTS, CRY1, MUSK, PSD, ICOS, TRIB2, PRKN, REN, MVP, TST, TES, ASL, CD4, HLA-DRB3, HLA-C, HLA-B, HLA-DPB1, KY, TRIB3, PAH,
AFP, CXCR5, HLA-DRB1, LMOD3, CCL11, EGF, CXCL9, CAST, DBP, BDNF, BAD, IL2, CXCL10, SLC2A10

Gene set: Idiopathic hypersomnia
